ZBTB42 (zinc finger and BTB domain containing 42)
Homo sapiens, ChEA3, GTEx co-expression library

Content: the 300 genes whose expression follows the factor's most closely across GTEx samples

Co-expressed genes (300):
IFRD2, HOMER2, SRPRA, COMTD1, PABPC4, LNX2, C11orf52, ATG4A, P4HB, EIF4EBP1, DDX54, FBXL8, FAM174B, ARAF, PDCD2, RASEF, LPCAT3, TCEA3, TMEM150A, HSD17B8, SRPRB, TIMCC, FAM3B, ARSD, ELOA,
ALG5, CNKSR1, SLC35E1, XBP1, AHCY, IMPA2, NOA1, SLC35A4, ESRRA, ZFP90, SLC43A1, PRSS16, CLUH, KRTCAP3, SPR, TMED2, COASY, CMTM8, OXA1L, TXNDC11, TUFM, POLR3E, PSMD6, PAFAH2, SPINK1,
CNOT11, EIF4G1, PLIN5, SFXN4, RORC, APEH, SPPL2A, DHX32, METTL1, FOXA2, TEAD4, TM9SF1, EIF4EBP3, OSBP, RRBP1, DAP3, MTIF2, SETD6, PLEKHH3, DPH2, SMPDL3B, PTPRA, BAIAP2L1, DNAJC1, PSIP1,
EGF, MRPS18B, TMEM52, ZNF524, BICDL2, HM13, TADA2B, LSR, EIF2AK3, MLX, YIF1A, DUS1L, QARS, EPB41L4B, PRR15L, JAGN1, WDR77, NR2F6, FLII, ARHGEF38, ERO1B, TRPV6, COPZ1, CNRIP1, XPNPEP1,
NPLOC4, PHETA1, BHLHA15, TPST2, SEC61A1, SLC35B1, SCAMP3, SLC16A10, LRRC59, HDLBP, CRACR2B, MARVELD2, DHX37, GNB1, ALG3, ARPIN, CFTR, TFB2M, NR5A2, CELA3A, POLDIP2, TMUB1, MOGS, PUS3, TMED9,
HDGFL3, KIRREL2, GOLGA4, MCEE, TRIP11, GUCD1, RNPEPL1, AKR7A3, TC2N, ZXDC, MRM3, SEPTIN7, ZNF622, BCAT2, KCTD7, CAMSAP2, ARFGAP3, PREB, FOXA3, PSEN2, ZNF503-AS1, KRT18, PNMA1, PNLIPRP1, FAM66C,
TMC4, NUDT19, SLC37A4, IRAK1, SLC30A2, EIF3A, RPUSD4, SYVN1, BCKDHA, PDX1, TEX261, KCTD14, IL22RA1, SCTR, CALM2, TATDN1, RRS1, AP3M2, DCAF11, MMADHC, FURIN, CPB1, TMEM238, PRAF2, PDCD4,
JTB, SNHG16, KLK1, MNX1-AS2, PCBD2, CEL, BCKDK, TECPR1, CIB1, ERICH5, HACE1, DPP9, TMEM97, SEL1L, COQ8A, PPIL2, KCMF1, EIF3J, DIAPH1, PRDX4, FAM228B, GP2, CPA2, PMM2, FYN,
IDH2, MRPS16, HERPUD1, PGAP6, ANXA4, MACO1, AKAP11, AFG3L2, CPA1, VPS51, MCCC1, USO1, OCLN, BCS1L, PLA2G1B, EDEM3, TMED6, ABCF1, RHOXF1P1, CTRB1, LINC01829, NUDT22, CTRB2, ZC3H12B, ALG2,
GDI1, PRSS3, TRAF3IP2-AS1, TUT1, TRMT2B, PGCKA1, SELENOS, TERF2IP, MRPL37, OGFOD3, ARL3, TTI1, IMP4, CLIP3, LYSET, TMEM161A, PRSS1, KIAA1217, CHP1, PLPP6, LLGL2, RAB28, BBS7, DAP, TCEA2,
SLC39A7, PPP1R14B, NFIC, SERPINI2, ALG12, CTRL, RREB1, LGR4, ECI2, GRWD1, INTS5, RPH3AL, RBPJL, NOP14, ELAPOR1, BNIP3, SLC39A5, GSPT1, AP1M2, VCP, YIPF3, SLC35A2, ABI2, DPP3, TBCB,
NLGN1, SLC39A14, DYM, RGP1, CLPTM1L, OXSM, TMBIM1, TBC1D8, TMED1, CELA3B, EIF3G, SND1, GPR173, PRNP, ARMCX5, BEND3, SLC25A3, SYNGR2, MDH2, ZNF582-DT, B3GALNT2, ECI1, SLC25A38, NOB1, SRP68
